Relations of Homo sapiens H3C10 in curated interaction databases, through Pathway Commons (part 1 of 2)

H3C10 interacts with A2M (IntAct) [PMID 32814053]; ACE2 (BioGRID) [PMID 36057605]; ACIN1 (BioGRID) [PMID 26527279]; ACO2 (BioGRID) [PMID 27684187]; ACTBL2 (IntAct/BioGRID) [PMID 29568061]; ACTG1 (BioGRID) [PMID 26527279]; ACTL6A (BioGRID) [PMID 26527279, 36089195]; ACTR5 (IntAct) [PMID 29643506]; ADNP (IntAct/BioGRID) [PMID 29568061, 34079125, 36089195]; ADNP2 (BioGRID) [PMID 36089195]; ADSS2 (BioGRID) [PMID 27684187]; AFF4 (IntAct/BioGRID) [PMID 29568061, 36089195]; AHCTF1 (BioGRID) [PMID 34079125, 36089195]; AHSG (IntAct/BioGRID) [PMID 29568061]; AIMP2 (IntAct) [PMID 27107014]; AIRE (IntAct/BioGRID) [PMID 18292755]; AKAP5 (IntAct/BioGRID) [PMID 26496610]; AKT2 (BioGRID) [PMID 22158034]; ANAPC1 (IntAct/BioGRID) [PMID 29568061]; ANAPC11 (BioGRID) [PMID 32076268]; ANAPC16 (IntAct/BioGRID) [PMID 29568061]; ANAPC5 (IntAct/BioGRID) [PMID 29568061]; ANAPC7 (BioGRID) [PMID 36089195]; ANK3 (BioGRID) [PMID 34079125]; ANKRD42 (IntAct/BioGRID) [PMID 29568061].
H3C10 interacts with ANLN (BioGRID) [PMID 36089195]; ANP32A (BioGRID) [PMID 15100215, 15136563]; ANP32B (IntAct/BioGRID) [PMID 18039846, 29568061]; ANP32E (IntAct/BioGRID) [PMID 24463511, 29568061]; AP2B1 (BioGRID) [PMID 34079125]; APEX1 (BioGRID) [PMID 36089195]; API5 (IntAct/BioGRID) [PMID 29568061]; APLF (BioGRID) [PMID 33961781]; AQR (IntAct/BioGRID) [PMID 29568061]; ARHGAP11A (IntAct/BioGRID) [PMID 25281560, 36089195]; ARID2 (IntAct/BioGRID) [PMID 26527279, 29568061, 36089195]; ARID3A (IntAct/BioGRID) [PMID 29568061, 36089195]; ARID3B (BioGRID) [PMID 36089195]; ARID4A (BioGRID) [PMID 36089195]; ARID4B (IntAct/BioGRID) [PMID 29568061]; ASF1A (BIND/IntAct/DIP/BioGRID/HPRD) [PMID 10759893, 14718166, 15664198, 18971269, 19410544, 19498464 and 13 more]; ASF1B (BIND/IntAct/DIP/BioGRID/HPRD) [PMID 12842904, 14718166, 15664198, 17353931, 19410544, 19498464 and 12 more]; ASH1L (BioGRID) [PMID 17923682, 21239497]; ASH2L (BioGRID) [PMID 16713563]; ASXL2 (BioGRID) [PMID 11742995, 27775714]; ATAD2 (IntAct/BioGRID) [PMID 25281560, 34079125, 36089195]; ATAD2B (BioGRID) [PMID 36089195]; ATAD5 (IntAct/BioGRID) [PMID 25281560, 29568061, 34079125, 36089195]; ATM (BioGRID) [PMID 20081839]; ATP5MG (BioGRID) [PMID 36089195].
H3C10 interacts with ATRX (IntAct/BioGRID) [PMID 21421568, 29568061, 33961781, 34079125, 36089195]; ATXN1 (IntAct/BioGRID) [PMID 23275563]; ATXN3 (IntAct) [PMID 32814053]; ATXN7 (IntAct) [PMID 15115762]; AURKA (BioGRID) [PMID 20596670]; AURKB (BioGRID/HPRD) [PMID 10949293, 11756469, 18477699, 21397507, 24571573, 34079125 and 1 more]; AURKC (BioGRID) [PMID 15316025]; BANF1 (IntAct/BioGRID) [PMID 16203725, 16622419, 25281560]; BAP1 (BioGRID) [PMID 36089195]; BARD1 (IntAct/BioGRID) [PMID 25281560, 25634209, 36089195]; BAZ1A (BioGRID) [PMID 25533843, 34079125, 36089195]; BAZ1B (IntAct/BioGRID) [PMID 23319141, 29568061, 34079125, 36089195]; BAZ2A (BioGRID) [PMID 34079125, 36089195]; BAZ2B (BioGRID) [PMID 36089195]; BBX (IntAct/BioGRID) [PMID 29568061, 36089195]; BCAP31 (BioGRID) [PMID 34079125]; BCAS3 (BioGRID) [PMID 17505058]; BCAS4 (BioGRID) [PMID 17505058]; BCCIP (IntAct/BioGRID) [PMID 29568061, 36089195]; BCLAF1 (BioGRID) [PMID 26527279]; BCORL1 (BioGRID) [PMID 36089195]; BIRC5 (BioGRID) [PMID 36089195]; BLM (IntAct/BioGRID) [PMID 29568061, 34079125, 36089195]; BMI1 (BioGRID) [PMID 26468281, 36089195]; BMS1 (BioGRID) [PMID 26527279].
H3C10 interacts with BOD1L1 (BioGRID) [PMID 36089195]; BOLA2 (BioGRID) [PMID 26527279]; BOLA2B (BioGRID) [PMID 26527279]; BOP1 (BioGRID) [PMID 36089195]; BORCS6 (BioGRID) [PMID 34079125]; BPTF (IntAct/BioGRID) [PMID 16728976, 29568061, 34079125, 36089195]; BRCA1 (BioGRID) [PMID 36089195]; BRD1 (IntAct/BioGRID) [PMID 25281560, 27142060, 36089195]; BRD2 (IntAct/BioGRID) [PMID 21179020, 25281560, 29568061, 34079125, 36089195]; BRD3 (IntAct/BioGRID) [PMID 25281560, 34079125, 36089195]; BRD4 (IntAct/BioGRID) [PMID 19766566, 29568061, 30554943, 32416067, 36089195]; BRD7 (IntAct/BioGRID) [PMID 12489984, 26527279, 29568061, 36089195]; BRD8 (IntAct) [PMID 24463511]; BRD9 (BioGRID) [PMID 36089195]; BRIP1 (BioGRID) [PMID 27399284, 36089195]; BRIX1 (IntAct/BioGRID) [PMID 29568061]; BRMS1L (IntAct/BioGRID) [PMID 29568061]; BRPF1 (BioGRID) [PMID 20400950, 36089195]; BTF3 (BioGRID) [PMID 33644029]; BUB3 (BioGRID) [PMID 26527279]; BUD31 (IntAct/BioGRID) [PMID 29568061, 36089195]; C17orf49 (IntAct/BioGRID) [PMID 29568061]; C1QBP (IntAct/BioGRID) [PMID 29568061, 33961781]; C1orf174 (IntAct/BioGRID) [PMID 29568061]; C5orf24 (BioGRID) [PMID 36089195].
H3C10 interacts with C7orf50 (IntAct/BioGRID) [PMID 29568061, 36089195]; C9orf78 (IntAct/BioGRID) [PMID 29568061, 36089195]; CABIN1 (IntAct/BioGRID) [PMID 24981860, 25281560, 33961781]; CACTIN (IntAct/BioGRID) [PMID 29568061, 36089195]; CALR (BioGRID) [PMID 36089195]; CAMK2A (IntAct/BioGRID) [PMID 31980649]; CAMSAP3 (BioGRID) [PMID 26527279]; CARM1 (BioGRID) [PMID 12498683, 15471871, 17043108, 22451921, 28844863]; CBX1 (IntAct/BioGRID/HPRD) [PMID 11242053, 11882902, 15100215, 15136563, 15960974, 16415788 and 5 more]; CBX2 (IntAct/DIP/BioGRID) [PMID 18927235, 25281560, 34079125, 36089195]; CBX3 (IntAct/BioGRID) [PMID 15136563, 16415788, 20011120, 20871592, 24576085, 24981860 and 4 more]; CBX4 (IntAct/DIP/BioGRID) [PMID 18927235, 36089195]; CBX5 (IntAct/BioGRID) [PMID 16415788, 16622419, 16687578, 19498464, 19783980, 20011120 and 10 more]; CBX6 (IntAct/DIP/BioGRID) [PMID 18927235]; CBX7 (IntAct/DIP/BioGRID) [PMID 16537902, 18927235]; CBX8 (IntAct/DIP/BioGRID) [PMID 18927235, 36089195]; CCAR1 (BioGRID) [PMID 26527279]; CCDC6 (BioGRID) [PMID 26496610]; CCDC71L (BioGRID) [PMID 36089195]; CCDC86 (BioGRID) [PMID 26527279, 36089195]; CCDC92 (IntAct) [PMID 27107014]; CCNF (BioGRID) [PMID 33729478]; CCNL1 (BioGRID) [PMID 36089195]; CD81 (BioGRID) [PMID 23463506]; CDAN1 (IntAct/BioGRID) [PMID 22407294, 24981860, 25281560].
H3C10 interacts with CDC16 (IntAct/BioGRID) [PMID 29568061]; CDC20 (BioGRID) [PMID 36520528]; CDC23 (IntAct/BioGRID) [PMID 29568061]; CDC27 (IntAct/BioGRID) [PMID 29568061, 36089195]; CDC45 (BioGRID) [PMID 20818375]; CDC73 (BioGRID) [PMID 22451921]; CDCA2 (IntAct/BioGRID) [PMID 25281560, 34079125, 36089195]; CDCA5 (IntAct/BioGRID) [PMID 25281560, 34079125]; CDCA8 (IntAct/BioGRID) [PMID 25281560, 34079125, 36089195]; CDH1 (BioGRID) [PMID 25468996, 29466696]; CDIN1 (IntAct/BioGRID) [PMID 25281560]; CDK8 (IntAct) [PMID 26496610]; CDK9 (BioGRID) [PMID 26209609]; CDYL (IntAct/BioGRID) [PMID 16415788, 19808672, 33097091, 34079125, 36089195]; CDYL2 (BioGRID) [PMID 33097091]; CENPA (BioGRID/HPRD) [PMID 15282608, 16622419]; CENPC (BioGRID) [PMID 34079125, 36089195]; CENPM (BioGRID) [PMID 25775162]; CENPT (BioGRID) [PMID 25775162]; CENPV (BioGRID) [PMID 36089195]; CENPW (BioGRID) [PMID 25775162]; CEP170P1 (IntAct) [PMID 26496610]; CETN2 (BioGRID) [PMID 33961781]; CFDP1 (IntAct/BioGRID) [PMID 29568061]; CHAF1A (BIND/IntAct/DIP/BioGRID/HPRD) [PMID 14718166, 15327775, 15664198, 16622419, 17081972, 19410544 and 16 more].
H3C10 interacts with CHAF1B (BIND/IntAct/DIP/BioGRID/HPRD) [PMID 14718166, 15664198, 16622419, 17081972, 19410544, 19410545 and 16 more]; CHAMP1 (IntAct/BioGRID) [PMID 29568061, 36089195]; CHD1 (BioGRID) [PMID 16372014, 34079125, 36089195]; CHD1L (BioGRID) [PMID 36089195]; CHD3 (IntAct/BioGRID) [PMID 11850410, 16728976, 25533843, 29020631, 29568061, 34079125 and 1 more]; CHD4 (BioGRID) [PMID 21278251, 24576085, 26527279, 31970415, 32251276, 32744500 and 1 more]; CHD5 (BioGRID) [PMID 36089195]; CHD6 (BioGRID) [PMID 36089195]; CHD7 (BioGRID) [PMID 34079125, 36089195]; CHD8 (IntAct/BioGRID) [PMID 29568061, 34079125, 36089195]; CHEK1 (BioGRID) [PMID 29760279]; CHERP (BioGRID) [PMID 26527279]; CHTOP (IntAct/BioGRID) [PMID 29568061]; CHUK (BioGRID) [PMID 35918322]; CIC (BioGRID) [PMID 36089195]; CIZ1 (BioGRID) [PMID 36089195]; CKAP4 (BioGRID) [PMID 26527279, 34079125]; CLPX (IntAct/BioGRID) [PMID 29568061]; CLTCL1 (BioGRID) [PMID 33961781]; CMAS (IntAct/BioGRID) [PMID 25281560, 29568061, 36089195]; CNBP (BioGRID) [PMID 26527279]; CNOT7 (IntAct) [PMID 24209620]; COPRS (IntAct/BioGRID) [PMID 18404153, 26527279]; COPS2 (BioGRID) [PMID 17339334]; CPVL (IntAct/BioGRID) [PMID 25281560].
H3C10 interacts with CREB1 (BioGRID) [PMID 12933667, 19279000]; CREBBP (BioGRID) [PMID 10097092, 11585930, 12566391, 12665567, 14720327, 15005629 and 7 more]; CRTC2 (BioGRID) [PMID 19279000]; CSN2 (BioGRID) [PMID 36089195]; CSNK2A1 (BioGRID) [PMID 36089195]; CSNK2A2 (BioGRID) [PMID 36089195]; CSNK2B (BioGRID) [PMID 36089195]; CSTB (BioGRID) [PMID 20075068, 26527279]; CSTF3 (IntAct/BioGRID) [PMID 29568061]; CTBP1 (IntAct) [PMID 31041561]; CTCF (IntAct/BioGRID) [PMID 29568061]; CTCFL (BioGRID) [PMID 17048991]; CTDSPL2 (BioGRID) [PMID 36089195]; CTNNB1 (BioGRID) [PMID 27684187]; CTNNBL1 (IntAct/BioGRID) [PMID 29568061]; CTR9 (BioGRID) [PMID 22451921]; CTSD (IntAct) [PMID 32814053]; CUL4A (BioGRID) [PMID 17041588]; CUL4B (BioGRID) [PMID 28225217]; CUX1 (IntAct/BioGRID) [PMID 29568061, 34079125, 36089195]; CWC15 (BioGRID) [PMID 26527279]; CWC27 (BioGRID) [PMID 36089195]; CWF19L1 (IntAct/BioGRID) [PMID 29568061]; CYP1B1 (BioGRID) [PMID 26944194]; DAP3 (BioGRID) [PMID 36089195].
H3C10 interacts with DAW1 (BioGRID) [PMID 24981860]; DAXX (IntAct/DIP/BioGRID) [PMID 23142979, 25275136, 28514442, 33961781]; DBN1 (BioGRID) [PMID 26527279]; DCAF1 (BioGRID) [PMID 22184063]; DCPS (BioGRID) [PMID 29478914]; DCUN1D5 (BioGRID) [PMID 36089195]; DDB1 (IntAct/BioGRID) [PMID 17041588, 31142837, 36089195]; DDB2 (IntAct/BioGRID) [PMID 28035050, 31142837]; DDX10 (IntAct/BioGRID) [PMID 29568061]; DDX18 (IntAct/BioGRID) [PMID 29568061]; DDX21 (BioGRID) [PMID 26527279]; DDX24 (IntAct/BioGRID) [PMID 29568061, 36089195]; DDX27 (IntAct/BioGRID) [PMID 29568061]; DDX31 (IntAct/BioGRID) [PMID 29568061, 36089195]; DDX52 (IntAct/BioGRID) [PMID 29568061]; DDX54 (IntAct/BioGRID) [PMID 29568061, 36089195]; DDX55 (BioGRID) [PMID 36089195]; DEK (IntAct/BioGRID) [PMID 12140263, 16696975, 29568061, 36089195]; DENND6A (BioGRID) [PMID 34079125]; DHCR7 (BioGRID) [PMID 36089195]; DHFR2 (BioGRID) [PMID 34079125]; DHX35 (IntAct/BioGRID) [PMID 29568061]; DHX37 (IntAct/BioGRID) [PMID 29568061, 36089195]; DHX38 (IntAct/BioGRID) [PMID 29568061]; DHX8 (BioGRID) [PMID 36089195].
H3C10 interacts with DIDO1 (IntAct/BioGRID) [PMID 29568061, 34581668, 36089195]; DLGAP5 (BioGRID) [PMID 36089195]; DMAP1 (IntAct/BioGRID) [PMID 24463511, 29568061, 36089195]; DNAJC11 (IntAct) [PMID 26496610]; DNAJC17 (IntAct/BioGRID) [PMID 29568061]; DNAJC8 (IntAct/BioGRID) [PMID 29568061]; DNAJC9 (IntAct/BioGRID) [PMID 19410544, 25281560, 26527279, 29568061, 32296183, 33957083 and 1 more]; DNM2 (IntAct) [PMID 32814053]; DNMT1 (IntAct/BioGRID) [PMID 26527279, 29568061, 32144273, 32884836, 34079125, 36089195]; DNMT3A (IntAct/BioGRID) [PMID 19834512, 20223770, 25281560, 26912663, 34079125, 36089195]; DNMT3B (BioGRID) [PMID 26912663]; DNTTIP1 (IntAct/BioGRID) [PMID 25281560, 36089195]; DNTTIP2 (BioGRID) [PMID 34079125, 36089195]; DPF2 (BioGRID) [PMID 27775714, 28533407, 29429572]; DPF3 (IntAct/BioGRID) [PMID 27402533]; DPP4 (BioGRID) [PMID 34709727]; DPY30 (BioGRID) [PMID 36089195]; DSP (BioGRID) [PMID 26527279]; DTX2 (BioGRID) [PMID 32937373]; DYNC1H1 (IntAct/BioGRID) [PMID 29568061]; DYRK1A (BioGRID) [PMID 10644696]; E2F7 (BioGRID) [PMID 26527279]; EBNA1BP2 (IntAct/BioGRID) [PMID 29568061, 34079125, 36089195]; EDF1 (IntAct/BioGRID) [PMID 25281560, 29568061]; EED (BioGRID) [PMID 17210640, 34079125, 36089195].
H3C10 interacts with EEF1A1 (BioGRID) [PMID 26527279]; EGFR (IntAct) [PMID 12577067]; EGLN1 (BioGRID) [PMID 19624289]; EHMT1 (IntAct/BioGRID) [PMID 20084102, 20118233, 29568061, 30102379, 33961781, 34079125 and 1 more]; EHMT2 (IntAct/BioGRID) [PMID 16185068, 20118233, 25420628, 29568061, 33961781, 34079125 and 1 more]; EID1 (BioGRID) [PMID 11964378]; EIF4B (BioGRID) [PMID 26527279]; EIF4G1 (BioGRID) [PMID 24248602]; ELF2 (IntAct/BioGRID) [PMID 25281560, 29568061, 36089195]; ELK4 (IntAct/BioGRID) [PMID 31980649]; ELOA (IntAct/BioGRID) [PMID 29568061, 36089195]; EMD (IntAct/BioGRID) [PMID 29568061]; EMG1 (IntAct/BioGRID) [PMID 29568061, 36089195]; EP300 (BioGRID) [PMID 8945521, 10545121, 11689448, 11691934, 11830591, 11884585 and 35 more]; EP400 (IntAct) [PMID 24463511]; EPC1 (IntAct) [PMID 24463511]; EPC2 (IntAct) [PMID 24463511]; ERCC6 (BioGRID) [PMID 11003660]; ERH (BioGRID) [PMID 26527279]; ESCO1 (BioGRID) [PMID 20331966]; ESCO2 (BioGRID) [PMID 30779731]; ESR1 (IntAct/BioGRID) [PMID 23403292, 31527615]; ESR2 (BioGRID) [PMID 29509190]; ESS2 (BioGRID) [PMID 36089195]; ETV6 (BioGRID) [PMID 31941781].
H3C10 interacts with EXOSC10 (IntAct/BioGRID) [PMID 29568061]; EXOSC2 (IntAct/BioGRID) [PMID 29568061, 36089195]; EXOSC9 (IntAct/BioGRID) [PMID 29568061]; EYA3 (BioGRID) [PMID 36089195]; EZH2 (BioGRID) [PMID 16224021, 16431907, 33479123, 34079125, 35013218, 36089195 and 1 more]; EZHIP (IntAct/BioGRID) [PMID 29568061]; FAM169A (BioGRID) [PMID 36089195]; FAM50A (IntAct/BioGRID) [PMID 29568061, 36089195]; FAN1 (IntAct) [PMID 26496610]; FANCD2 (BioGRID) [PMID 22828868, 29760279]; FANCI (BioGRID) [PMID 36089195]; FBLIM1 (IntAct/BioGRID) [PMID 25416956, 28514442, 33961781]; FBLN1 (IntAct/BioGRID) [PMID 29568061]; FBXO38 (BioGRID) [PMID 36089195]; FBXO44 (BioGRID) [PMID 33357448]; FEN1 (IntAct/BioGRID) [PMID 29568061, 36089195]; FGF14 (IntAct) [PMID 25416956]; FLI1 (BioGRID) [PMID 36089195]; FLNA (BioGRID) [PMID 26527279]; FLOT1 (IntAct/BioGRID) [PMID 25281560]; FLYWCH1 (BioGRID) [PMID 36089195]; FLYWCH2 (IntAct/BioGRID) [PMID 25281560]; FOLH1B (BioGRID) [PMID 34079125]; FOXA1 (BioGRID) [PMID 27926873]; FOXC1 (BioGRID) [PMID 36089195].
H3C10 interacts with FOXJ3 (BioGRID) [PMID 36089195]; FOXK2 (BioGRID) [PMID 36089195]; FOXP1 (BioGRID) [PMID 31941781]; FRG1 (IntAct/BioGRID) [PMID 29568061, 36089195]; FSBP (BioGRID) [PMID 36089195]; FSIP2 (BioGRID) [PMID 36089195]; FTSJ3 (IntAct/BioGRID) [PMID 29568061]; GABPA (BioGRID) [PMID 36089195]; GADD45GIP1 (BioGRID) [PMID 26527279]; GATA4 (BioGRID) [PMID 36089195]; GATAD1 (BioGRID) [PMID 36089195]; GATAD2A (IntAct/BioGRID) [PMID 16415179, 26527279, 29568061, 34079125, 36089195]; GATAD2B (IntAct/BioGRID) [PMID 16415179, 26527279, 29568061, 33961781, 36089195]; GCG (BioGRID) [PMID 30713523]; GINS3 (BioGRID) [PMID 33961781]; GLYR1 (IntAct/BioGRID) [PMID 26527279, 26912663, 29568061, 34079125, 36089195]; GNB2 (BioGRID) [PMID 33961781]; GNB4 (IntAct/BioGRID) [PMID 25281560]; GNL2 (IntAct/BioGRID) [PMID 29568061, 36089195]; GNL3 (IntAct/BioGRID) [PMID 29568061]; GNL3L (BioGRID) [PMID 36089195]; GPATCH4 (BioGRID) [PMID 34079125, 36089195]; GPKOW (BioGRID) [PMID 36089195]; GPX4 (BioGRID) [PMID 36089195]; GRB2 (IntAct/BioGRID) [PMID 12577067].
H3C10 interacts with GRIP1 (BioGRID) [PMID 15471871]; GRN (IntAct) [PMID 32814053]; GRPEL1 (IntAct/BioGRID) [PMID 29568061]; GRWD1 (BioGRID) [PMID 34933446]; GSK3B (IntAct/BioGRID) [PMID 30824926]; GSN (IntAct) [PMID 21179020]; GSTO1 (BioGRID) [PMID 19567704]; GTF2E1 (IntAct/BioGRID) [PMID 29568061, 36089195]; GTF2E2 (IntAct/BioGRID) [PMID 29568061]; GTF2F1 (IntAct/BioGRID) [PMID 29568061]; GTF2F2 (IntAct/BioGRID) [PMID 29568061, 36089195]; GTF2I (BioGRID) [PMID 26527279, 36089195]; GTF3C1 (IntAct/BioGRID) [PMID 29568061, 34079125, 36089195]; GTF3C2 (IntAct/BioGRID) [PMID 29568061, 33961781, 36089195]; GTF3C3 (IntAct/BioGRID) [PMID 29568061, 36089195]; GTF3C4 (IntAct/BioGRID) [PMID 29568061, 36089195]; GTF3C5 (IntAct/BioGRID) [PMID 29568061, 36089195]; GTPBP4 (IntAct/BioGRID) [PMID 29568061, 36089195]; H1-0 (IntAct/BioGRID) [PMID 29568061, 34079125]; H1-1 (IntAct/BioGRID) [PMID 16622419, 29568061, 29764937]; H1-10 (IntAct/BioGRID) [PMID 29568061]; H1-2 (BioGRID) [PMID 23319141, 26527279]; H1-4 (BioGRID) [PMID 23319141]; H1-5 (BioGRID) [PMID 23319141]; H1-6 (BioGRID) [PMID 33961781].
H3C10 interacts with H2AC1 (IntAct/BioGRID) [PMID 26527279, 27992841]; H2AC11 (IntAct/BioGRID) [PMID 23319141, 24463511, 24981860, 28514442, 33961781]; H2AC13 (IntAct/BioGRID) [PMID 23319141, 24463511, 24981860, 28514442, 33961781]; H2AC15 (IntAct/BioGRID) [PMID 23319141, 24463511, 24981860, 28514442, 33961781]; H2AC16 (IntAct/BioGRID) [PMID 23319141, 24463511, 24981860, 28514442, 33961781]; H2AC17 (IntAct/BioGRID) [PMID 23319141, 24463511, 24981860, 28514442, 33961781]; H2AC18 (IntAct/BioGRID) [PMID 25281560, 31759698]; H2AC19 (IntAct/BioGRID) [PMID 25281560, 31759698]; H2AC20 (BioGRID) [PMID 8598932, 16622419, 22467210, 24981860, 26527279]; H2AC21 (IntAct/BioGRID) [PMID 28514442, 33961781]; H2AC4 (IntAct/DIP/BioGRID) [PMID 20080577, 20498094, 21743476, 23415232, 27248496, 29643506 and 2 more]; H2AC7 (IntAct) [PMID 27992841]; H2AC8 (IntAct/DIP/BioGRID) [PMID 20080577, 20498094, 21743476, 23415232, 27248496, 29643506 and 2 more]; H2AX (BioGRID) [PMID 16622419, 20224553, 20587414, 23319141, 26095369, 29229926 and 1 more]; H2AZ1 (BIND/IntAct/BioGRID) [PMID 11101893, 16622419, 23415232, 24463511, 33961781, 34079125]; H2BC1 (IntAct) [PMID 27992841]; H2BC10 (IntAct) [PMID 15115762, 24463511, 27992841]; H2BC11 (IntAct/DIP/BioGRID) [PMID 20498094, 21743476, 29643506, 31142837, 33961781]; H2BC12 (IntAct) [PMID 31759698]; H2BC18 (BioGRID) [PMID 34079125]; H2BC21 (BioGRID) [PMID 26527279, 34786730]; H2BC26 (BioGRID) [PMID 16622419]; H2BC3 (BioGRID) [PMID 20080577, 25533843, 27248496, 35938192]; H2BC4 (IntAct) [PMID 15115762, 24463511, 27992841]; H2BC6 (IntAct) [PMID 15115762, 24463511, 27992841].
H3C10 interacts with H2BC7 (IntAct) [PMID 15115762, 24463511, 27992841]; H2BC8 (IntAct) [PMID 15115762, 24463511, 27992841]; H3-3A (BioGRID) [PMID 29568061]; H3-3B (BioGRID) [PMID 29568061]; H3-7 (IntAct/BioGRID) [PMID 28514442, 33961781]; H3C13 (BioGRID) [PMID 24981860]; H3C14 (BioGRID) [PMID 24981860]; H3C15 (BioGRID) [PMID 24981860]; H4C1 (IntAct/DIP/BioGRID) [PMID 8598932, 12079350, 14578449, 14718166, 16622419, 18571423 and 25 more]; H4C11 (IntAct/DIP/BioGRID) [PMID 8598932, 12079350, 14578449, 14718166, 16622419, 18571423 and 25 more]; H4C12 (IntAct/DIP/BioGRID) [PMID 8598932, 12079350, 14578449, 14718166, 16622419, 18571423 and 25 more]; H4C13 (IntAct/DIP/BioGRID) [PMID 8598932, 12079350, 14578449, 14718166, 16622419, 18571423 and 25 more]; H4C14 (IntAct/DIP/BioGRID) [PMID 8598932, 12079350, 14578449, 14718166, 16622419, 18571423 and 25 more]; H4C15 (IntAct/DIP/BioGRID) [PMID 8598932, 12079350, 14578449, 14718166, 16622419, 18571423 and 25 more]; H4C16 (IntAct/DIP/BioGRID) [PMID 8598932, 12079350, 14578449, 14718166, 16622419, 18571423 and 25 more]; H4C2 (IntAct/DIP/BioGRID) [PMID 8598932, 12079350, 14578449, 14718166, 16622419, 18571423 and 25 more]; H4C3 (IntAct/DIP/BioGRID) [PMID 8598932, 12079350, 14578449, 14718166, 16622419, 18571423 and 25 more]; H4C4 (IntAct/DIP/BioGRID) [PMID 8598932, 12079350, 14578449, 14718166, 16622419, 18571423 and 25 more]; H4C5 (IntAct/DIP/BioGRID) [PMID 8598932, 12079350, 14578449, 14718166, 16622419, 18571423 and 25 more]; H4C6 (IntAct/DIP/BioGRID) [PMID 8598932, 12079350, 14578449, 14718166, 16622419, 18571423 and 25 more]; H4C8 (IntAct/DIP/BioGRID) [PMID 8598932, 12079350, 14578449, 14718166, 16622419, 18571423 and 25 more]; H4C9 (IntAct/DIP/BioGRID) [PMID 8598932, 12079350, 14578449, 14718166, 16622419, 18571423 and 25 more]; HADHA (IntAct/BioGRID) [PMID 29568061]; HASPIN (IntAct/BioGRID) [PMID 19918049, 21397507]; HAT1 (IntAct/DIP/BioGRID) [PMID 14718166, 19410544, 19498464, 20080577, 20504901, 24981860 and 7 more].
H3C10 interacts with HDAC1 (IntAct/BioGRID) [PMID 11850410, 24722339, 26496610, 26527279, 31874856, 36089195]; HDAC11 (IntAct/BioGRID) [PMID 23752268]; HDAC2 (BioGRID) [PMID 11850410, 12626569, 24722339, 36089195]; HDAC3 (BioGRID) [PMID 24722339]; HDAC5 (BioGRID) [PMID 24722339]; HDAC6 (BioGRID) [PMID 24722339, 35676659]; HDAC8 (BioGRID) [PMID 10926844]; HDGF (IntAct/BioGRID) [PMID 21907836, 25281560, 29568061, 36089195]; HDGFL2 (IntAct/BioGRID) [PMID 26721387, 29568061, 36089195]; HDGFL3 (BioGRID) [PMID 26912663]; HELLS (IntAct/BioGRID) [PMID 29568061, 34079125, 36089195]; HIRA (IntAct/BioGRID) [PMID 24981860, 25281560, 29568061, 33961781, 34079125, 36089195]; HIVEP1 (BioGRID) [PMID 36089195]; HLTF (BioGRID) [PMID 36089195]; HMCES (BioGRID) [PMID 33961781]; HMG20A (BioGRID) [PMID 33961781, 36089195]; HMGA1 (IntAct/BioGRID) [PMID 29568061, 34079125]; HMGA2 (IntAct/BioGRID) [PMID 25281560, 34079125]; HMGB1 (IntAct/BioGRID) [PMID 29568061, 29721183]; HMGB2 (IntAct/BioGRID) [PMID 29568061]; HMGB3 (IntAct/BioGRID) [PMID 25281560, 29568061, 36089195]; HMGN1 (BioGRID) [PMID 24981860]; HMGN2 (IntAct/BioGRID) [PMID 24981860, 29568061]; HMGN4 (IntAct/BioGRID) [PMID 25281560]; HMGXB4 (IntAct/BioGRID) [PMID 29568061, 36089195].
H3C10 interacts with HNF1B (BioGRID) [PMID 11242053]; HNRNPA1 (BioGRID) [PMID 26912663]; HNRNPA3 (IntAct/BioGRID) [PMID 29568061]; HNRNPAB (BioGRID) [PMID 26912663]; HNRNPK (BioGRID) [PMID 26527279]; HNRNPL (BioGRID) [PMID 26527279]; HOXA10 (BioGRID) [PMID 36089195]; HOXB9 (BioGRID) [PMID 36089195]; HOXD13 (BioGRID) [PMID 36089195]; HP1BP3 (IntAct/BioGRID) [PMID 29568061, 34079125, 36089195]; HPF1 (BioGRID) [PMID 28190768]; HSF1 (BioGRID) [PMID 35906200]; HSPA4 (BioGRID) [PMID 26527279]; HSPA5 (BioGRID) [PMID 26527279]; HSPA8 (BioGRID) [PMID 25330109]; HSPD1 (BioGRID) [PMID 26527279]; HTT (IntAct/BioGRID) [PMID 23275563, 32814053]; ICAM1 (BioGRID) [PMID 23463506]; IGSF8 (BioGRID) [PMID 23463506]; IK (IntAct/BioGRID) [PMID 29568061]; ILF3 (BioGRID) [PMID 26527279]; IMPDH2 (BioGRID) [PMID 34079125]; INCENP (IntAct/BioGRID) [PMID 25281560, 34079125, 36089195]; ING4 (IntAct/BioGRID) [PMID 17157298, 20053357, 20705953, 31754246, 32033221]; INO80 (IntAct) [PMID 29643506].
H3C10 interacts with INO80B (IntAct) [PMID 29643506]; INTS1 (IntAct/BioGRID) [PMID 29568061]; INTS12 (BioGRID) [PMID 36089195]; IPO4 (IntAct/BioGRID) [PMID 14718166, 19410544, 19498464, 22407294, 26527279, 28514442 and 2 more]; IPO5 (IntAct/BioGRID) [PMID 29568061, 36089195]; IPO7 (BioGRID) [PMID 36089195]; IPO9 (IntAct) [PMID 24463511]; IRF1 (BioGRID) [PMID 21740303]; ITGA4 (BioGRID) [PMID 22623428]; ITIH2 (IntAct/BioGRID) [PMID 29568061]; IWS1 (BioGRID) [PMID 33961781, 36089195]; JADE1 (BioGRID) [PMID 29382722]; JADE3 (BioGRID) [PMID 36089195]; JMJD1C (IntAct/BioGRID) [PMID 29568061, 36089195]; JMJD6 (BioGRID) [PMID 29373688]; KAT14 (BioGRID) [PMID 19103755]; KAT2A (IntAct/BioGRID) [PMID 14752096, 16287840, 18838386, 19103755, 29568061]; KAT2B (BioGRID) [PMID 10545121, 10891493, 11830591, 14752096, 15005629, 15611041 and 6 more]; KAT5 (BioGRID) [PMID 20351180, 29760279]; KAT6A (BioGRID) [PMID 11742995, 27775714]; KAT7 (BioGRID) [PMID 15963510, 29382722, 36089195]; KAT8 (BioGRID) [PMID 16227571, 19766566, 36089195]; KDELR1 (BioGRID) [PMID 36089195]; KDM1A (IntAct/DIP/BioGRID) [PMID 16079794, 16140033, 16223729, 16956976, 17529991, 20228790 and 4 more]; KDM1B (IntAct/BioGRID) [PMID 23266887, 25281560, 36089195].
H3C10 interacts with KDM2A (BioGRID) [PMID 34079125, 36089195]; KDM2B (BioGRID) [PMID 17994099, 22825849, 31218831, 31531877, 36089195]; KDM3A (BioGRID) [PMID 36089195]; KDM3B (BioGRID) [PMID 36089195]; KDM4A (IntAct/BioGRID) [PMID 16415788, 16601153, 16603238, 16732292, 34269483]; KDM4B (BioGRID) [PMID 36089195]; KDM4C (BioGRID) [PMID 16732293]; KDM5A (BioGRID) [PMID 36089195]; KDM5B (IntAct/DIP) [PMID 20228790]; KDM5C (IntAct) [PMID 17320160]; KDM5D (IntAct) [PMID 17320160]; KDM6A (BioGRID) [PMID 17713478, 34269483]; KDM6B (BioGRID) [PMID 17713478]; KDM8 (BioGRID) [PMID 24981860]; KHDRBS1 (BioGRID) [PMID 26527279]; KIAA1143 (IntAct/BioGRID) [PMID 29568061, 36089195]; KIF11 (IntAct/BioGRID) [PMID 26496610]; KIF18B (IntAct/BioGRID) [PMID 25281560, 29568061, 34079125, 36089195]; KIF20A (BioGRID) [PMID 36089195]; KIF20B (BioGRID) [PMID 34079125, 36089195]; KIF22 (IntAct/BioGRID) [PMID 25281560, 34079125, 36089195]; KIF23 (IntAct/BioGRID) [PMID 25281560, 29568061, 34079125, 36089195]; KIF2C (IntAct/BioGRID) [PMID 29568061]; KIF4A (IntAct/BioGRID) [PMID 29568061, 34079125, 36089195]; KIFAP3 (BioGRID) [PMID 20081839].
H3C10 interacts with KIFC1 (IntAct/BioGRID) [PMID 25281560, 29568061, 34079125, 36089195]; KMT2A (IntAct/BioGRID) [PMID 12453419, 16878130, 20452361, 20541251, 24235145, 24680668 and 5 more]; KMT2B (IntAct/BioGRID) [PMID 23870121, 29568061, 36089195]; KMT2C (BioGRID) [PMID 23870121]; KMT5A (IntAct/BioGRID) [PMID 24981860, 36089195]; KNOP1 (IntAct/BioGRID) [PMID 29568061, 34079125, 36089195]; KPNA1 (BioGRID) [PMID 36089195]; KPNA2 (BioGRID) [PMID 36089195]; KPNA5 (IntAct/BioGRID) [PMID 22810585, 29568061]; KRI1 (IntAct/BioGRID) [PMID 29568061]; KRR1 (IntAct/BioGRID) [PMID 29568061]; KRT10 (BioGRID) [PMID 36089195]; KRT18 (BioGRID) [PMID 26527279]; L3MBTL1 (IntAct) [PMID 16415788]; L3MBTL2 (BioGRID) [PMID 24369422, 36089195]; L3MBTL3 (IntAct/BioGRID) [PMID 29568061, 33097091]; LAMP2 (IntAct) [PMID 32814053]; LANCL2 (BioGRID) [PMID 36089195]; LARP1 (IntAct/BioGRID) [PMID 29568061]; LARP7 (IntAct/BioGRID) [PMID 29568061]; LASP1 (BioGRID) [PMID 25982273]; LBR (IntAct/BioGRID) [PMID 22052904, 29568061]; LCOR (IntAct/BioGRID) [PMID 25281560]; LCORL (BioGRID) [PMID 36089195]; LEMD3 (IntAct/BioGRID) [PMID 29568061].
H3C10 interacts with LEO1 (BioGRID) [PMID 22451921]; LIG3 (IntAct/BioGRID) [PMID 25281560, 29568061, 33961781, 34079125, 36089195]; LIMA1 (BioGRID) [PMID 26527279]; LIN28A (IntAct) [PMID 34816099]; LIN54 (BioGRID) [PMID 36089195]; LMNA (BioGRID) [PMID 25948554, 26527279, 30419336]; LNPK (BioGRID) [PMID 34079125]; LRIF1 (IntAct/BioGRID) [PMID 25281560, 36089195]; LRRC41 (BioGRID) [PMID 36089195]; LRRC59 (BioGRID) [PMID 36089195]; LRRK2 (BioGRID) [PMID 20876399]; LRWD1 (IntAct/BioGRID) [PMID 29568061, 36089195]; LTV1 (IntAct/BioGRID) [PMID 29568061]; LYAR (BioGRID) [PMID 36089195]; MACROH2A1 (BIND/IntAct/BioGRID) [PMID 16107708, 16622419, 23319141, 24981860, 25417162, 28514442 and 2 more]; MACROH2A2 (IntAct/BioGRID) [PMID 25281560, 33961781, 34079125]; MAD2L1 (BioGRID) [PMID 27198228]; MAGOHB (IntAct/BioGRID) [PMID 29568061]; MAP7D1 (IntAct/BioGRID) [PMID 29568061]; MAPRE2 (IntAct/BioGRID) [PMID 29568061]; MAT2A (BioGRID) [PMID 26527279]; MBD1 (BioGRID) [PMID 15327775]; MBD2 (BioGRID) [PMID 34079125]; MBD3 (IntAct/BioGRID) [PMID 26527279, 29568061, 33961781, 36089195]; MBD4 (BioGRID) [PMID 36089195].
H3C10 interacts with MBD5 (BioGRID) [PMID 26912663]; MCM2 (IntAct/DIP/BioGRID) [PMID 25963833, 26167883, 26527279, 28514442, 33961781]; MCM3 (IntAct/DIP/BioGRID) [PMID 26167883, 26527279, 29760279]; MCM4 (IntAct/BioGRID) [PMID 21179020, 26527279, 28514442, 33961781]; MCM5 (BioGRID) [PMID 25963833, 26527279]; MCM6 (IntAct/BioGRID) [PMID 26527279, 28514442, 33961781]; MCM7 (IntAct/BioGRID) [PMID 21179020, 26527279, 28514442, 33961781]; MDC1 (IntAct/BioGRID) [PMID 29568061, 34079125, 36089195]; MEAF6 (BioGRID) [PMID 36089195]; MECOM (BioGRID) [PMID 30462309]; MECP2 (IntAct/BioGRID) [PMID 25281560, 30102379, 34079125, 36089195]; MED1 (BioGRID) [PMID 36089195]; MED14 (IntAct/BioGRID) [PMID 29568061]; MED16 (BioGRID) [PMID 19410544]; MEN1 (IntAct/BioGRID) [PMID 17050672, 25281560, 29568061]; MEPCE (IntAct/BioGRID) [PMID 29568061]; METAP2 (BioGRID) [PMID 36089195]; METTL14 (IntAct) [PMID 29507755]; MGA (IntAct/BioGRID) [PMID 26527279, 29568061, 34079125, 36089195]; MICALL2 (BioGRID) [PMID 36307841]; MIDEAS (IntAct/BioGRID) [PMID 29568061, 36089195]; MIER1 (BioGRID) [PMID 36089195]; MIER2 (BioGRID) [PMID 36089195]; MIS12 (BioGRID) [PMID 36089195]; MIS18BP1 (BioGRID) [PMID 36089195].
H3C10 interacts with MKI67 (IntAct/BioGRID) [PMID 29568061, 34079125, 36089195]; MLH1 (BioGRID) [PMID 36089195]; MLLT1 (IntAct/BioGRID) [PMID 29568061]; MLLT3 (BioGRID) [PMID 30385749]; MLLT6 (BioGRID) [PMID 36089195]; MMS22L (IntAct/BioGRID) [PMID 26527279, 28514442, 33961781]; MOGS (IntAct/BioGRID) [PMID 29568061]; MORC2 (IntAct/BioGRID) [PMID 29568061, 32112098, 36089195]; MORC3 (IntAct/BioGRID) [PMID 25281560, 34079125, 36089195]; MORF4L2 (BioGRID) [PMID 36089195]; MOV10 (IntAct/BioGRID) [PMID 29568061]; MPG (BioGRID) [PMID 36089195]; MPHOSPH8 (IntAct/BioGRID) [PMID 20871592, 25870236, 36089195]; MRE11 (BioGRID) [PMID 26527279]; MRGBP (BioGRID) [PMID 36089195]; MRPL12 (IntAct/BioGRID) [PMID 29568061]; MRPL28 (IntAct/BioGRID) [PMID 29568061]; MRPS22 (IntAct/BioGRID) [PMID 29568061]; MRPS23 (IntAct/BioGRID) [PMID 29568061]; MRPS26 (IntAct/BioGRID) [PMID 29568061]; MRPS27 (IntAct/BioGRID) [PMID 29568061]; MRPS28 (BioGRID) [PMID 26527279]; MRPS34 (IntAct/BioGRID) [PMID 29568061]; MRPS35 (IntAct/BioGRID) [PMID 29568061]; MRPS5 (IntAct/BioGRID) [PMID 29568061].
H3C10 interacts with MRPS7 (IntAct/BioGRID) [PMID 29568061]; MRPS9 (IntAct/BioGRID) [PMID 29568061]; MSH2 (IntAct/BioGRID) [PMID 29568061, 36089195]; MSH3 (IntAct/BioGRID) [PMID 29568061, 33961781, 36089195]; MSH6 (IntAct/BioGRID) [PMID 26912663, 29568061, 36089195]; MSL1 (IntAct/BioGRID) [PMID 25281560, 36089195]; MSL3 (IntAct/BioGRID) [PMID 16227571, 25281560]; MTA1 (IntAct/BioGRID) [PMID 29568061, 33961781, 34079125]; MTA2 (BioGRID) [PMID 11850410, 26527279, 33961781, 36089195]; MTA3 (IntAct/BioGRID) [PMID 29568061, 33961781, 34079125, 36089195]; MTF2 (IntAct/BioGRID) [PMID 28869966, 36089195]; MYB (BioGRID) [PMID 29954426]; MYBBP1A (IntAct/BioGRID) [PMID 29568061]; MYC (IntAct) [PMID 21179020]; MYCBP (BioGRID) [PMID 26527279]; MYH10 (IntAct/BioGRID) [PMID 29568061]; MYH14 (IntAct/BioGRID) [PMID 29568061]; MYLK2 (IntAct/BioGRID) [PMID 31980649]; MYOD1 (BioGRID) [PMID 16858404]; MYSM1 (IntAct/BioGRID) [PMID 29568061, 36089195]; NACA (IntAct/BioGRID) [PMID 29568061]; NAP1L1 (IntAct/BioGRID) [PMID 24463511, 30902546]; NASP (IntAct/DIP/BioGRID/HPRD) [PMID 14718166, 16189514, 19410544, 19498464, 20080577, 20167597 and 13 more]; NAT10 (IntAct/BioGRID) [PMID 29568061, 36089195]; NBN (BioGRID) [PMID 21187428, 26527279].